GO term: cellular response to triacyl bacterial lipopeptide
Species: Homo sapiens
Database: Gene Ontology annotations
Description: Any process that results in a change in state or activity of a cell (in terms of movement, secretion, enzyme production, gene expression, etc.) as a result of a triacylated bacterial lipopeptide stimulus.
Identifier: GO:0071727
Synonyms: cellular response to triacylated bacterial lipoprotein
Parent terms: is a cellular response to bacterial lipopeptide; is a response to triacyl bacterial lipopeptide
Aspect: biological process
Evidence codes: IBA biological aspect of ancestor; IDA direct assay

Genes annotated directly (3):
- CD14 (CD14 molecule): involved in, IDA PMID:16880211
- TLR1 (toll like receptor 1): acts upstream of or within, IDA PMID:19931471 | involved in, IDA PMID:16880211; IBA
- TLR2 (toll like receptor 2): acts upstream of or within, IDA PMID:19931471 | involved in, IDA PMID:16880211
